Organism: Homo sapiens
Source: Enrichr library Rummagene signatures
Set type: gene sets mined from supplementary tables of open-access papers
Resource: https://rummagene.com/

Labelled up (39):
ABO, AFAP1, APOA5, APOE, ARHGEF12, ATP2B1, BACH2, CADM2, CEP43, CHRNA3, CHRNA4, CUX2, DNM2, ERI1, F11, F2, FADS1, FADS2, FGG, FTO, GAS7, GCKR, GRK5, IL18R1, JAZF1,
MAMSTR, MAPT, MYOC, OVOL1, PNPLA3, SERPINA1, SLC22A7, SLC44A2, SLC4A7, SMAD3, STN1, TRIM31, TSPAN15, ZFHX3

Gene list: PMC9903716-mmc17.xlsx-Table S16 PheWAS Look-Up UKBB-Unnamed 3
Study: PMC9903716
